# BT549

Organism: Homo sapiens
Source: Harmonizome dataset CCLE Cell Line Gene Expression Profiles
Set type: cell line
Association: gene-cell line associations by differential expression of gene across cell lines
Measurement: gene expression by microarray

High expression (264):
GRIN2D, CDK20, TMEM234, RTL8A, HACD1, IER5L, CDC25B, POLR1E, SECTM1, FAM3A, OXT, SPON2, RAMP1, EMD, TMEM222, SLITRK2, OPTC, RSPO2, SHB, ANPEP, FAM89B, SIGMAR1, EMC3, SLC25A28, HRH1,
CHRDL1, CALML6, TATDN2, TSSK2, SORBS3, MAP7D3, DIO3, HMOX1, OTX1, RHOBTB2, ASPG, EFNB3, C1GALT1C1, STAM, ACTR1A, PPP2CB, CTXN1, RTL8C, HARS2, FXYD7, IRAK1, MAEA, HRCT1, CYP27C1, CDCA2,
CNTROB, SOD2, GRHPR, BCAP31, SLC10A3, C1orf159, FBLN2, UBE2A, PBK, TRAV16, PGF, EOLA2, PHF23, LMF2, LINC02912, SIRPD, SBSPON, LOC283914, SLC16A2, IDH3G, RTL9, ZBTB12, ATP6AP1, LOC100506406, SLC35A4,
ENO1, RBMX2, BDKRB1, HOXC8, RTN4RL1, UBTD1, PABIR2, GAS1, SLC25A14, ARPC4, BSN-DT, NKX6-1, DNAJC11, CLMP, CILK1, FGFRL1, CNIH2, CDKN2A, MEGF6, TRAPPC1, CRYAA, FIBCD1, SEC13, SLC52A2, DHDDS,
KCTD1, SLC39A14, NRSN2, SYT15, PRSS36, LAGE3, DAXX, TUBB3, ADAT3, TOMM5, CENPT, LYPD4, TP53, SEPTIN12, CETN2, NSDHL, AIFM1, HYAL2, ADISSP, SIM1, TOR1A, SFRP2, SPATA31F1, TMSB10, MOSPD1,
TBC1D25, CXCL1, NAPA, MYH7, BRK1, BNC2, SLC5A5, TMEM72-AS1, HERC4, SLC6A9, PRR7, MNMIP1, STX1B, SLC1A6, U2AF2, TSBP1, LOXL2, HARS1, DEFB127, MAP1LC3A, LMO4, PROK1, AANAT, DDAH2, AMMECR1,
BCORP1, CAMK4, PFN1, PITX1, SPECC1, CHAD, LOC728024, GPRIN1, CTSB, PLAC9, TPM2, TEAD2, CLXN, EMC6, CHCHD4, ASB6, SIRT1, DNAJB12, ELAC2, SCAF1, DCTN3, CDKN2C, CTSL, FXR2, DKFZP434A062,
GRINA, GRIN2A, CD99L2, PHF13, NHP2, KERA, UAP1, CDC42EP1, MAMLD1, RAB32, TAF9, HPSE, WNT5B, NTMT1, SHISA5, CACNG4, PHKA1-AS1, KCNB1, LOC100499489, TTLL2, ANKAR, SACS, TMEM201, PTMS, LRRN1,
TMEM95, FXYD4, NTRK3, IL11RA, BCAR1, ANKFY1, SHISA2, TBATA, EXOSC3, MFAP2, MYBL1, NXPH2, OSTCP1, QKI, ATG7, PRR16, P3H2, ELAVL2, LINC00052, TADA3, ASXL1, ISLR2, CENPB, MRPL41, SLC45A1,
B3GAT3, CYB561D2, INO80E, CLTA, HSF1, TWIST2, INGX, FAM186A, ZDHHC16, CCNB1, LMAN1L, POLR3D, TEX36, TMEM43, LOC100506834, SNHG9, LINC00347, ACTB, TXNDC15, GRIK1, CFAP58, HGFAC, HTR2A, LRRC3B, OGG1,
SIX1, ATAD3B, ST8SIA2, FGF2, DAGLB, OCRL, LHX3, SHC1, SLC9A6, TMEM187, RRBP1, MMGT1, TXNDC17, PRSS58

Low expression (138):
- EIF2D (eukaryotic translation initiation factor 2D)
- SMARCE1 (SWI/SNF related BAF chromatin remodeling complex subunit E1)
- LINC02860 (long independently transcribed non-coding RNA 2860)
- CLTC (clathrin heavy chain)
- AFTPH (aftiphilin)
- INTS2 (integrator complex subunit 2)
- RHOT1 (ras homolog family member T1)
- C2orf42 (chromosome 2 open reading frame 42)
- KANSL1 (KAT8 regulatory NSL complex subunit 1)
- CIAO1 (cytosolic iron-sulfur assembly component 1)
- PPM1B (protein phosphatase, Mg2+/Mn2+ dependent 1B)
- EIF2AK3 (eukaryotic translation initiation factor 2 alpha kinase 3)
- MED13 (mediator complex subunit 13)
- RNF141 (ring finger protein 141)
- ABRAXAS2 (abraxas 2, BRISC complex subunit)
- COA5 (cytochrome c oxidase assembly factor 5)
- INSIG2 (insulin induced gene 2)
- FNDC8 (fibronectin type III domain containing 8)
- SLC4A1AP (solute carrier family 4 member 1 adaptor protein)
- ADAM21 (ADAM metallopeptidase domain 21)
- DYNC2LI1 (dynein cytoplasmic 2 light intermediate chain 1)
- CIRSR (corepressor of RBPJ and splicing regulator)
- MTX2 (metaxin 2)
- MINDY2 (MINDY lysine 48 deubiquitinase 2)
- REV1 (REV1 DNA directed polymerase)
- ZRANB1 (zinc finger RANBP2-type containing 1)
- ZNF652 (zinc finger protein 652)
- CCNDBP1 (cyclin D1 binding protein 1)
- VWA8 (von Willebrand factor A domain containing 8)
- ACTR1B (actin related protein 1B)
- GCC2 (GRIP and coiled-coil domain containing 2)
- ORC4 (origin recognition complex subunit 4)
- DNAJB8 (DnaJ heat shock protein family (Hsp40) member B8)
- LOC339166 (uncharacterized LOC339166)
- BIRC6 (baculoviral IAP repeat containing 6)
- STAT2 (signal transducer and activator of transcription 2)
- SPTY2D1 (SPT2 chromatin protein domain containing 1)
- PKD2L2 (polycystin 2 like 2, transient receptor potential cation channel)
- ADD3 (adducin 3)
- CELF6 (CUGBP Elav-like family member 6)
- CEACAM8 (CEA cell adhesion molecule 8)
- SLC44A1 (solute carrier family 44 member 1)
- THAP6 (THAP domain containing 6)
- RNF103 (ring finger protein 103)
- CRTAM (cytotoxic and regulatory T cell molecule)
- SDHAF1 (succinate dehydrogenase complex assembly factor 1)
- ZBED5 (zinc finger BED-type containing 5)
- CSDE1 (cold shock domain containing E1)
- SF3B1 (splicing factor 3b subunit 1)
- PPP4R3B (protein phosphatase 4 regulatory subunit 3B)
- RCHY1 (ring finger and CHY zinc finger domain containing 1)
- LTA4H (leukotriene A4 hydrolase)
- ZSCAN31 (zinc finger and SCAN domain containing 31)
- LRBA (LPS responsive beige-like anchor protein)
- KIR3DL1 (killer cell immunoglobulin like receptor, three Ig domains and long cytoplasmic tail 1)
- BARX1 (BARX homeobox 1)
- TTC23 (tetratricopeptide repeat domain 23)
- KLHL28 (kelch like family member 28)
- FKBP5 (FKBP prolyl isomerase 5)
- TLK1 (tousled like kinase 1)
- MMP7 (matrix metallopeptidase 7)
- STAMBP (STAM binding protein)
- SURF1 (SURF1 cytochrome c oxidase assembly factor)
- SRP68 (signal recognition particle 68)
- MREG (melanoregulin)
- PTRH2 (peptidyl-tRNA hydrolase 2)
- ARHGAP19-SLIT1 (ARHGAP19-SLIT1 readthrough (NMD candidate))
- AGL (amylo-alpha-1,6-glucosidase and 4-alpha-glucanotransferase)
- SLC67A2 (solute carrier family 67 member 2)
- ASB3 (ankyrin repeat and SOCS box containing 3)
- FABP2 (fatty acid binding protein 2)
- GGNBP2 (gametogenetin binding protein 2)
- ULBP1 (UL16 binding protein 1)
- RPS6KB1 (ribosomal protein S6 kinase B1)
- RGS7 (regulator of G protein signaling 7)
- CACNG3 (calcium voltage-gated channel auxiliary subunit gamma 3)
- WDR11 (WD repeat domain 11)
- UBR3 (ubiquitin protein ligase E3 component n-recognin 3)
- LANCL1 (LanC like glutathione S-transferase 1)
- VPS54 (VPS54 subunit of GARP complex)
- NECAP1 (NECAP endocytosis associated 1)
- COG2 (component of oligomeric golgi complex 2)
- ZNF507 (zinc finger protein 507)
- VCF1 (VCP nuclear cofactor family member 1)
- LOC643355
- PDSS2 (decaprenyl diphosphate synthase subunit 2)
- ZNF592 (zinc finger protein 592)
- OARD1 (O-acyl-ADP-ribose deacylase 1)
- MSANTD4 (Myb/SANT DNA binding domain containing 4 with coiled-coils)
- TMEM184C (transmembrane protein 184C)
- PCGF5 (polycomb group ring finger 5)
- RCAN3 (regulator of calcineurin 3)
- ARMC8 (armadillo repeat containing 8)
- DLG1 (discs large MAGUK scaffold protein 1)
- KLKB1 (kallikrein B1)
- PPP1R21 (protein phosphatase 1 regulatory subunit 21)
- ACP1 (acid phosphatase 1)
- BBS2 (Bardet-Biedl syndrome 2)
- ARMC7 (armadillo repeat containing 7)
- FOXA3 (forkhead box A3)
- ZNF23 (zinc finger protein 23)
- VPS16 (VPS16 core subunit of CORVET and HOPS complexes)
- WDR31 (WD repeat domain 31)
- CLC (Charcot-Leyden crystal galectin)
- CCDC43 (coiled-coil domain containing 43)
- ZNF780B (zinc finger protein 780B)
- TMEM182 (transmembrane protein 182)
- GCA (grancalcin)
- PLEKHM3 (pleckstrin homology domain containing M3)
- LOC286059
- IGLV3-19 (immunoglobulin lambda variable 3-19)
- NFXL1 (nuclear transcription factor, X-box binding like 1)
- PAPOLG (poly(A) polymerase gamma)
- COG5 (component of oligomeric golgi complex 5)
- LEMD3 (LEM domain containing 3)
- USP25 (ubiquitin specific peptidase 25)
- PTPMT1 (protein tyrosine phosphatase mitochondrial 1)
- UBXN4 (UBX domain protein 4)
- SCGB3A1 (secretoglobin family 3A member 1)
- FAM234B (family with sequence similarity 234 member B)
- STX17 (syntaxin 17)
- LOC100129917
- CNST (consortin, connexin sorting protein)
- AGPS (alkylglycerone phosphate synthase)
- ETNK1 (ethanolamine kinase 1)
- TMEM51-AS1 (TMEM51 antisense RNA 1)
- MAP2K5 (mitogen-activated protein kinase kinase 5)
- IL36A (interleukin 36 alpha)
- MOSMO (modulator of smoothened)
- NBAS (NBAS subunit of NRZ tethering complex)
- SPINK2 (serine peptidase inhibitor Kazal type 2)
- FDXR (ferredoxin reductase)
- PRKAG3 (protein kinase AMP-activated non-catalytic subunit gamma 3)
- SLC25A18 (solute carrier family 25 member 18)
- CCL16 (C-C motif chemokine ligand 16)
- UBA5 (ubiquitin like modifier activating enzyme 5)
- GDPD2 (glycerophosphodiester phosphodiesterase domain containing 2)
- STARD7 (StAR related lipid transfer domain containing 7)
